PD233946
Homo sapiens, Probes & Drugs

Targets (8):
- ALOX12 (arachidonate 12-lipoxygenase, 12S type): biochemical pActivity 5.15
- MEN1 (menin 1): biochemical pActivity 4.4
- HPGD (15-hydroxyprostaglandin dehydrogenase): biochemical pActivity 5.45
- FTL (ferritin light chain): biochemical pActivity 5.7
- MAPT (microtubule associated protein tau): biochemical pActivity 4.7
- NPSR1 (neuropeptide S receptor 1): biochemical pActivity 5.0
- ALDH1A1 (aldehyde dehydrogenase 1 family member A1): biochemical pActivity 5.45
- KMT2A (lysine methyltransferase 2A): biochemical pActivity 4.4
